Disease: retinitis pigmentosa 50
Species: Xenopus laevis
Database: Alliance of Genome Resources disease annotations
Description: A retinitis pigmentosa that has material basis in mutation in the BEST1 gene on chromosome 11q13.
Identifier: DOID:0110396
Synonyms: RP50
Parent terms: is a autosomal recessive disease; is a retinitis pigmentosa
Evidence codes: IEA electronic annotation

Associated genes (2):
- best1.L (bestrophin 1 L homeolog): implicated via orthology, IEA based on BEST1 (Hsa)
- best1.S (bestrophin 1 S homeolog): implicated via orthology, IEA based on BEST1 (Hsa)
